Set: MP_ABNORMAL_SPERM_PROGRESSIVE_MOTILITY
Species: Mus musculus
Database: MSigDB 2026.2.Mm, Mammalian Phenotype Ontology
Description: any anomaly in the ability of sperm to move in a more or less straight line
Exact source: MP:0020450

Members (94):
1700010I14Rik 4930463O16Rik 4930590J08Rik AA467197 Acrbp Actl7b Akap4 Ankrd31 Ano5 Armc12 Bbof1 Cabyr Ccdc136 Ccdc183 Ccdc28a Ccer1 Ccnyl1 Cct6b Cdc14a Cep128 Cep78 Ces5a Cfap206 Cfap43 Cfap52
Cfap61 Cmtm4 Cox6b2 Crisp2 Cst8 Ct55 Dcaf8 Dnah1 Dnah3 Dnhd1 Efcab5 Enkur Fam170a Fsip1 Golga2 Hadh Hipk4 Iqub Irgc Katnb1 Kcng4 Kcnu1 Kif9 Kmt2e Kpna2
Kpna4 Lancl1 Lcn8 Lrrc23 Mfsd6l Mlx Morn2 Ncoa5 Ndufa13 Or4m1 Orai1 Pfn3 Pfn4 Pgk2 Pla2g3 Prss21 Prss50 Prss55 Qrich2 Rnf133 Ros1 Slc22a14 Slirp Spata20 Styxl1
Sypl1 Tbc1d21 Tdrp Tmem225 Tmem232 Tmem249 Tmprss12 Trim36 Tsks Tsnaxip1 Ttc21a Ttc29 Ttc6 Ttll9 Tulp2 Vdac3 Wdr62 Xpo4 Zdhhc19
